Set: Farage
Species: Homo sapiens
Database: Harmonizome dataset Sanger Dependency Map Cancer Cell Line Proteomics
Description: cell line derived from B-Cell Non-Hodgkin's Lymphoma Tumour (Cell Model Passports, SIDM00859)
Link: https://cellmodelpassports.sanger.ac.uk/passports/SIDM00859
Set type: cell line
Association: gene-cell line associations by differential expression of genes across cell lines
Measurement: protein expression by mass spectrometry

Higher abundance (99):
- ACTG1P22 (actin gamma 1 pseudogene 22)
- ACTR2 (actin related protein 2)
- ACTR3 (actin related protein 3)
- AGO1 (argonaute RISC component 1)
- APOL4 (apolipoprotein L4)
- AQR (aquarius intron-binding spliceosomal factor)
- ARHGEF1 (Rho guanine nucleotide exchange factor 1)
- ARPC1B (actin related protein 2/3 complex subunit 1B)
- ARPC2 (actin related protein 2/3 complex subunit 2)
- ARPC3 (actin related protein 2/3 complex subunit 3)
- ARPC4 (actin related protein 2/3 complex subunit 4)
- ARPC5 (actin related protein 2/3 complex subunit 5)
- ARPC5L (actin related protein 2/3 complex subunit 5 like)
- ASMTL (acetylserotonin O-methyltransferase like)
- BPNT1 (3'(2'), 5'-bisphosphate nucleotidase 1)
- C17orf75 (chromosome 17 open reading frame 75)
- C5orf24 (chromosome 5 open reading frame 24)
- CAB39 (calcium binding protein 39)
- CASP3 (caspase 3)
- CASP6 (caspase 6)
- CD58 (CD58 molecule)
- COMMD1 (copper metabolism domain containing 1)
- CORO1A (coronin 1A)
- CPNE3 (copine 3)
- CRBN (cereblon)
- CSF3 (colony stimulating factor 3)
- CSK (C-terminal Src kinase)
- CXorf38 (chromosome X open reading frame 38)
- DERA (deoxyribose-phosphate aldolase)
- EFR3A (EFR3 homolog A)
- ELMO2 (engulfment and cell motility 2)
- EPS15L1 (epidermal growth factor receptor pathway substrate 15 like 1)
- ESRP1 (epithelial splicing regulatory protein 1)
- EXOC2 (exocyst complex component 2)
- FAM107B (family with sequence similarity 107 member B)
- FBRS (fibrosin)
- GABARAPL2 (GABA type A receptor associated protein like 2)
- GINS1 (GINS complex subunit 1)
- GMEB2 (glucocorticoid modulatory element binding protein 2)
- GRB2 (growth factor receptor bound protein 2)
- GRHPR (glyoxylate and hydroxypyruvate reductase)
- ITSN2 (intersectin 2)
- KDM4B (lysine demethylase 4B)
- LYSMD2 (LysM domain containing 2)
- MAP2K1 (mitogen-activated protein kinase kinase 1)
- MBD2 (methyl-CpG binding domain protein 2)
- MIEF1 (mitochondrial elongation factor 1)
- MIOS (meiosis regulator for oocyte development)
- MOB3A (MOB kinase activator 3A)
- MPO (myeloperoxidase)
- MRPS12 (mitochondrial ribosomal protein S12)
- MTMR14 (myotubularin related protein 14)
- MTMR6 (myotubularin related protein 6)
- NCOA5 (nuclear receptor coactivator 5)
- NDE1 (nudE neurodevelopment protein 1)
- NECAP2 (NECAP endocytosis associated 2)
- NFKB1 (nuclear factor kappa B subunit 1)
- NFKB2 (nuclear factor kappa B subunit 2)
- NGLY1 (N-glycanase 1)
- NME7 (NME/NM23 family member 7)
- NPAT (nuclear protein, coactivator of histone transcription)
- OTUD7B (OTU deubiquitinase 7B)
- OTULIN (OTU deubiquitinase with linear linkage specificity)
- PCDHB4 (protocadherin beta 4)
- PIP4K2A (phosphatidylinositol-5-phosphate 4-kinase type 2 alpha)
- PITPNM1 (phosphatidylinositol transfer protein membrane associated 1)
- PLIN2 (perilipin 2)
- PPP1R10 (protein phosphatase 1 regulatory subunit 10)
- PRKRA (protein activator of interferon induced protein kinase EIF2AK2)
- PRKRIP1 (PRKR interacting protein 1)
- PRPSAP2 (phosphoribosyl pyrophosphate synthetase associated protein 2)
- PSPC1 (paraspeckle component 1)
- PTPN6 (protein tyrosine phosphatase non-receptor type 6)
- PVOP2 (Pelvic organ prolapse, susceptibility to, 2)
- RAB8B (RAB8B, member RAS oncogene family)
- RAB9A (RAB9A, member RAS oncogene family)
- RABGAP1L (RAB GTPase activating protein 1 like)
- RASSF2 (Ras association domain family member 2)
- REL (REL proto-oncogene, NF-kB subunit)
- RFTN1 (raftlin, lipid raft linker 1)
- RPA2 (replication protein A2)
- SERPINB6 (serpin family B member 6)
- SERPINB9 (serpin family B member 9)
- SETX (senataxin)
- SLC7A3 (solute carrier family 7 member 3)
- SNAP23 (synaptosome associated protein 23)
- SNX9 (sorting nexin 9)
- SRA1 (steroid receptor RNA activator 1)
- STK4 (serine/threonine kinase 4)
- SWAP70 (switching B cell complex subunit SWAP70)
- TIMM21 (translocase of inner mitochondrial membrane 21)
- TMF1 (TATA element modulatory factor 1)
- TNFAIP8 (TNF alpha induced protein 8)
- TUBAL3 (tubulin alpha like 3)
- TYMP (thymidine phosphorylase)
- UNC119 (unc-119 lipid binding chaperone)
- VASP (vasodilator stimulated phosphoprotein)
- WDR82 (WD repeat domain 82)
- ZNRF2 (zinc and ring finger 2)

Lower abundance (99):
ABI1, ACBD5, AKAP9, ALG1, AP2B1, APOO, ARL6IP6, ARMC10, ATL2, ATP2A2, ATXN2, BCAP31, BOD1L1, C15orf62, C8orf82, CANX, CCDC137, CDCA3, CHP1, CLCC1, CNOT7, CNPY2, CNST, COA3, COMT,
CRK, CTSD, DAB2, DARS2, DLG1, DNAJC3, DOCK10, DYNLT1, ECI2, EMC7, EMC8, ERAL1, ERP44, GANAB, GLIPR2, GNS, GSK3A, HACD3, HARS2, HEXA, HLTF, HSP90B1, IKBIP, IKBKG, IPO8,
ITGB1, KANK1, KIDINS220, LMNA, LOC105373961, LRPAP1, LRRC59, LTN1, MANF, MED6, MIA3, MRPL11, MSH2, MYDGF, NDUFA7, NDUFB10, NDUFB11, NDUFB3, NDUFS4, NENF, NONO, OPA1, OXLD1, P4HB, PABPC3,
PDF, PLP2, PPIB, PRDX3, PRKCSH, RBM28, RPN1, RTN3, RTN4, SLC39A10, SRP68, SRP72, STS, TMEM41B, TMUB1, TOMM22, TSFM, TXNDC5, UAP1, VIL1, VMA12, WDR5, WDR76, ZMPSTE24
